cellular response to glucose starvation
Candidozyma auris, Gene Ontology annotations

Any process that results in a change in state or activity of a cell (in terms of movement, secretion, enzyme production, gene expression, etc.) as a result of deprivation of glucose.

Identifier: GO:0042149
Parent terms: is a cellular response to starvation
Aspect: biological process
Evidence codes: IEA electronic annotation

Genes annotated directly (3):
- B9J08_005163: acts upstream of or within, IEA
- B9J08_003611: acts upstream of or within, IEA
- BCY1 (cAMP-dependent protein kinase regulatory subunit BCY1): acts upstream of or within, IEA
